# GOBP_POSITIVE_REGULATION_OF_CELL_SUBSTRATE_JUNCTION_ORGANIZATION

Organism: Homo sapiens
Source: MSigDB 2026.2.Hs, GO biological process

positive regulation of cell-substrate junction organization

Members (32):
- TSC1 (TSC complex subunit 1)
- ARF6 (ARF GTPase 6)
- PPM1F (protein phosphatase, Mg2+/Mn2+ dependent 1F)
- TEK (TEK receptor tyrosine kinase)
- FERMT2 (FERM domain containing kindlin 2)
- MYOC (myocilin)
- RAC1 (Rac family small GTPase 1)
- NRP1 (neuropilin 1)
- PTK2 (protein tyrosine kinase 2)
- THY1 (Thy-1 cell surface antigen)
- SFRP1 (secreted frizzled related protein 1)
- PAK4 (p21 (RAC1) activated kinase 4)
- ABL1 (ABL proto-oncogene 1, non-receptor tyrosine kinase)
- ITGB1BP1 (integrin subunit beta 1 binding protein 1)
- WNT4 (Wnt family member 4)
- MAPRE2 (microtubule associated protein RP/EB family member 2)
- KDR (kinase insert domain receptor)
- SMAD3 (SMAD family member 3)
- HRG (histidine rich glycoprotein)
- RHOU (ras homolog family member U)
- CFL1 (cofilin 1)
- MAP4K4 (mitogen-activated protein kinase kinase kinase kinase 4)
- VEGFA (vascular endothelial growth factor A)
- IQSEC1 (IQ motif and Sec7 domain ArfGEF 1)
- DUSP3 (dual specificity phosphatase 3)
- ANKRD28 (ankyrin repeat domain 28)
- PTPRJ (protein tyrosine phosphatase receptor type J)
- S100A10 (S100 calcium binding protein A10)
- ROCK1 (Rho associated coiled-coil containing protein kinase 1)
- COL16A1 (collagen type XVI alpha 1 chain)
- SDC4 (syndecan 4)
- PIK3R1 (phosphoinositide-3-kinase regulatory subunit 1)

Exact source: GO:0150117
